Early infantile developmental and epileptic encephalopathy
Homo sapiens, Orphanet rare diseases and associated genes

A severe form of age-related epileptic encephalopathies characterized by the onset of tonic spasms within the first 3 months of life that can be generalized or lateralized, independent of the sleep cycle, and that can occur hundreds of times per day, leading to psychomotor impairment and death.

Identifier: ORPHA:1934
Parent terms: is a Neurological channelopathy of the central nervous system due to a genetic sodium channel defect; is a Neurological channelopathy of the central nervous system due to a genetic potassium channel defect; is a Neonatal/infantile-onset epilepsy syndrome; is a ARX-related epileptic encephalopathy; is a Channelopathy with epilepsy; is a Rare syndromic intellectual disability without multiple congenital anomalies/dysmorphic syndrome

Associated genes (21):
- PIGQ (phosphatidylinositol glycan anchor biosynthesis class Q): disease-causing germline mutation(s) (loss of function), PMID:24463883
- CDKL5 (cyclin dependent kinase like 5): disease-causing germline mutation(s), PMID:22196487 PMID:22787626
- CACNA1E (calcium voltage-gated channel subunit alpha1 E): disease-causing germline mutation(s), PMID:30343943
- GRM7 (glutamate metabotropic receptor 7): disease-causing germline mutation(s), PMID:34273994
- SIK1 (salt inducible kinase 1): disease-causing germline mutation(s), PMID:25839329
- RHOBTB2 (Rho related BTB domain containing 2): disease-causing germline mutation(s), PMID:29276004 PMID:39831600
- KCNA1 (potassium voltage-gated channel subfamily A member 1): disease-causing germline mutation(s), PMID:30055040
- SCN1B (sodium voltage-gated channel beta subunit 1): disease-causing germline mutation(s), PMID:28218389
- GNAO1 (G protein subunit alpha o1): disease-causing germline mutation(s), PMID:23993195
- TRIM8 (tripartite motif containing 8): disease-causing germline mutation(s), PMID:30244534
- NEUROD2 (neuronal differentiation 2): disease-causing germline mutation(s), PMID:30323019
- ARX (aristaless related homeobox): disease-causing germline mutation(s), PMID:22196487 PMID:20506206 PMID:22787626
- PIGP (phosphatidylinositol glycan anchor biosynthesis class P): disease-causing germline mutation(s), PMID:28334793
- SLC32A1 (solute carrier family 32 member 1): disease-causing germline mutation(s), PMID:36073542
- DMXL2 (Dmx like 2): disease-causing germline mutation(s), PMID:31688942
- PNKP (polynucleotide kinase 3'-phosphatase): disease-causing germline mutation(s), PMID:20118933
- CASK (calcium/calmodulin dependent serine protein kinase): disease-causing germline mutation(s) (loss of function), PMID:24278995 PMID:22709267
- GRIN1 (glutamate ionotropic receptor NMDA type subunit 1): disease-causing germline mutation(s) (loss of function), PMID:34611970
- SCN2A (sodium voltage-gated channel alpha subunit 2): disease-causing germline mutation(s) (gain of function), PMID:23550958 PMID:23935176
- LGI1 (leucine rich glioma inactivated 1): disease-causing germline mutation(s), PMID:41000458 PMID:40455867
- SLC25A22 (solute carrier family 25 member 22): disease-causing germline mutation(s), PMID:19780765
